Factor: MECP2 (methyl-CpG binding protein 2) (part 2 of 3)
Species: Homo sapiens
Database: GTRD 20.06
Method: at least one ChIP-seq meta-cluster of the factor in the promoter, -1000 to +100 bp from the transcription start site

Bound genes, continued:
ENSG00000237379, ENSG00000237389, ENSG00000237402, ENSG00000237428, ENSG00000237451, ENSG00000237478, ENSG00000237653, ENSG00000237806, ENSG00000237821, ENSG00000237874, ENSG00000237920, ENSG00000237945, ENSG00000238018, ENSG00000238022, ENSG00000238029, ENSG00000238076, ENSG00000238132, ENSG00000238137, ENSG00000238225, ENSG00000238266, ENSG00000238290, ENSG00000239263, ENSG00000239432, ENSG00000239443, ENSG00000239445,
ENSG00000239486, ENSG00000239524, ENSG00000239527, ENSG00000239783, ENSG00000239809, ENSG00000239926, ENSG00000239941, ENSG00000240219, ENSG00000240359, ENSG00000240427, ENSG00000240477, ENSG00000240489, ENSG00000240535, ENSG00000240875, ENSG00000240935, ENSG00000241022, ENSG00000241257, ENSG00000241456, ENSG00000241651, ENSG00000241721, ENSG00000242034, ENSG00000242062, ENSG00000242209, ENSG00000242352, ENSG00000242358,
ENSG00000242366, ENSG00000242613, ENSG00000242687, ENSG00000242741, ENSG00000242759, ENSG00000242771, ENSG00000242797, ENSG00000243014, ENSG00000243167, ENSG00000243300, ENSG00000243349, ENSG00000243403, ENSG00000243680, ENSG00000243766, ENSG00000243792, ENSG00000243831, ENSG00000243981, ENSG00000244036, ENSG00000244153, ENSG00000244159, ENSG00000244171, ENSG00000244301, ENSG00000244371, ENSG00000244641, ENSG00000244676,
ENSG00000244753, ENSG00000245059, ENSG00000245552, ENSG00000245958, ENSG00000246250, ENSG00000247317, ENSG00000247324, ENSG00000248092, ENSG00000248114, ENSG00000248138, ENSG00000248184, ENSG00000248222, ENSG00000248275, ENSG00000248278, ENSG00000248305, ENSG00000248422, ENSG00000248517, ENSG00000248532, ENSG00000248587, ENSG00000248696, ENSG00000248702, ENSG00000248803, ENSG00000248828, ENSG00000248895, ENSG00000248955,
ENSG00000248999, ENSG00000249141, ENSG00000249249, ENSG00000249301, ENSG00000249334, ENSG00000249337, ENSG00000249360, ENSG00000249378, ENSG00000249410, ENSG00000249427, ENSG00000249465, ENSG00000249539, ENSG00000249679, ENSG00000249740, ENSG00000249820, ENSG00000249830, ENSG00000249838, ENSG00000249843, ENSG00000249844, ENSG00000249973, ENSG00000249986, ENSG00000250053, ENSG00000250182, ENSG00000250243, ENSG00000250339,
ENSG00000250343, ENSG00000250393, ENSG00000250407, ENSG00000250409, ENSG00000250517, ENSG00000250519, ENSG00000250523, ENSG00000250646, ENSG00000250654, ENSG00000250666, ENSG00000250672, ENSG00000250684, ENSG00000250692, ENSG00000250727, ENSG00000250731, ENSG00000250771, ENSG00000250900, ENSG00000250913, ENSG00000250940, ENSG00000251001, ENSG00000251032, ENSG00000251151, ENSG00000251203, ENSG00000251301, ENSG00000251317,
ENSG00000251342, ENSG00000251396, ENSG00000251463, ENSG00000251539, ENSG00000251604, ENSG00000252045, ENSG00000252211, ENSG00000252888, ENSG00000253049, ENSG00000253120, ENSG00000253125, ENSG00000253133, ENSG00000253213, ENSG00000253228, ENSG00000253269, ENSG00000253320, ENSG00000253422, ENSG00000253552, ENSG00000253590, ENSG00000253633, ENSG00000253650, ENSG00000253695, ENSG00000253784, ENSG00000253799, ENSG00000253840,
ENSG00000253869, ENSG00000253897, ENSG00000253924, ENSG00000253975, ENSG00000253993, ENSG00000254079, ENSG00000254124, ENSG00000254151, ENSG00000254212, ENSG00000254240, ENSG00000254244, ENSG00000254286, ENSG00000254332, ENSG00000254406, ENSG00000254447, ENSG00000254496, ENSG00000254590, ENSG00000254593, ENSG00000254616, ENSG00000254635, ENSG00000254702, ENSG00000254725, ENSG00000254791, ENSG00000254850, ENSG00000254853,
ENSG00000254924, ENSG00000254966, ENSG00000255088, ENSG00000255122, ENSG00000255136, ENSG00000255138, ENSG00000255174, ENSG00000255182, ENSG00000255194, ENSG00000255207, ENSG00000255230, ENSG00000255236, ENSG00000255254, ENSG00000255268, ENSG00000255285, ENSG00000255291, ENSG00000255313, ENSG00000255318, ENSG00000255365, ENSG00000255442, ENSG00000255486, ENSG00000255546, ENSG00000255551, ENSG00000255585, ENSG00000255595,
ENSG00000255642, ENSG00000255664, ENSG00000255734, ENSG00000255790, ENSG00000255864, ENSG00000255919, ENSG00000256083, ENSG00000256125, ENSG00000256128, ENSG00000256164, ENSG00000256196, ENSG00000256237, ENSG00000256280, ENSG00000256311, ENSG00000256349, ENSG00000256356, ENSG00000256377, ENSG00000256502, ENSG00000256594, ENSG00000256632, ENSG00000256737, ENSG00000256763, ENSG00000256804, ENSG00000256825, ENSG00000256943,
ENSG00000256951, ENSG00000257060, ENSG00000257074, ENSG00000257129, ENSG00000257137, ENSG00000257155, ENSG00000257179, ENSG00000257319, ENSG00000257331, ENSG00000257350, ENSG00000257355, ENSG00000257359, ENSG00000257477, ENSG00000257520, ENSG00000257635, ENSG00000257674, ENSG00000257767, ENSG00000257773, ENSG00000257800, ENSG00000257844, ENSG00000257848, ENSG00000257954, ENSG00000258071, ENSG00000258072, ENSG00000258120,
ENSG00000258233, ENSG00000258285, ENSG00000258290, ENSG00000258332, ENSG00000258367, ENSG00000258417, ENSG00000258446, ENSG00000258465, ENSG00000258535, ENSG00000258538, ENSG00000258542, ENSG00000258605, ENSG00000258658, ENSG00000258675, ENSG00000258680, ENSG00000258732, ENSG00000258739, ENSG00000258754, ENSG00000258759, ENSG00000258828, ENSG00000258895, ENSG00000258924, ENSG00000258959, ENSG00000258971, ENSG00000258996,
ENSG00000259023, ENSG00000259031, ENSG00000259099, ENSG00000259195, ENSG00000259208, ENSG00000259221, ENSG00000259235, ENSG00000259241, ENSG00000259275, ENSG00000259300, ENSG00000259304, ENSG00000259363, ENSG00000259558, ENSG00000259560, ENSG00000259564, ENSG00000259572, ENSG00000259591, ENSG00000259655, ENSG00000259664, ENSG00000259669, ENSG00000259676, ENSG00000259678, ENSG00000259695, ENSG00000259734, ENSG00000259905,
ENSG00000259910, ENSG00000260000, ENSG00000260005, ENSG00000260057, ENSG00000260101, ENSG00000260159, ENSG00000260170, ENSG00000260188, ENSG00000260233, ENSG00000260281, ENSG00000260338, ENSG00000260342, ENSG00000260382, ENSG00000260404, ENSG00000260410, ENSG00000260479, ENSG00000260519, ENSG00000260565, ENSG00000260657, ENSG00000260680, ENSG00000260726, ENSG00000260746, ENSG00000260778, ENSG00000260818, ENSG00000260848,
ENSG00000260861, ENSG00000260905, ENSG00000261067, ENSG00000261178, ENSG00000261190, ENSG00000261215, ENSG00000261235, ENSG00000261239, ENSG00000261333, ENSG00000261423, ENSG00000261424, ENSG00000261439, ENSG00000261472, ENSG00000261614, ENSG00000261702, ENSG00000261717, ENSG00000261804, ENSG00000261811, ENSG00000261832, ENSG00000261868, ENSG00000261886, ENSG00000262434, ENSG00000262471, ENSG00000262633, ENSG00000262759,
ENSG00000263096, ENSG00000263126, ENSG00000263293, ENSG00000263311, ENSG00000263787, ENSG00000263884, ENSG00000264000, ENSG00000264527, ENSG00000264644, ENSG00000264775, ENSG00000265041, ENSG00000265060, ENSG00000265233, ENSG00000265402, ENSG00000265593, ENSG00000265798, ENSG00000265853, ENSG00000265863, ENSG00000266003, ENSG00000266013, ENSG00000266076, ENSG00000266117, ENSG00000266155, ENSG00000266288, ENSG00000266486,
ENSG00000266501, ENSG00000266537, ENSG00000266575, ENSG00000266794, ENSG00000266905, ENSG00000266907, ENSG00000267036, ENSG00000267129, ENSG00000267157, ENSG00000267278, ENSG00000267292, ENSG00000267359, ENSG00000267371, ENSG00000267383, ENSG00000267432, ENSG00000267436, ENSG00000267475, ENSG00000267500, ENSG00000267506, ENSG00000267559, ENSG00000267598, ENSG00000267618, ENSG00000267654, ENSG00000267662, ENSG00000267748,
ENSG00000267750, ENSG00000267773, ENSG00000267797, ENSG00000267905, ENSG00000267986, ENSG00000268034, ENSG00000268061, ENSG00000268067, ENSG00000268088, ENSG00000268133, ENSG00000268140, ENSG00000268230, ENSG00000268279, ENSG00000268293, ENSG00000268434, ENSG00000268505, ENSG00000268582, ENSG00000268595, ENSG00000268643, ENSG00000268723, ENSG00000268729, ENSG00000268784, ENSG00000268823, ENSG00000268858, ENSG00000268869,
ENSG00000269054, ENSG00000269354, ENSG00000269385, ENSG00000269388, ENSG00000269421, ENSG00000269711, ENSG00000269800, ENSG00000269848, ENSG00000269859, ENSG00000269896, ENSG00000269921, ENSG00000269978, ENSG00000270252, ENSG00000270281, ENSG00000270299, ENSG00000270506, ENSG00000270512, ENSG00000270560, ENSG00000270673, ENSG00000270689, ENSG00000270690, ENSG00000270705, ENSG00000270858, ENSG00000270866, ENSG00000270876,
ENSG00000271028, ENSG00000271040, ENSG00000271113, ENSG00000271177, ENSG00000271219, ENSG00000271220, ENSG00000271240, ENSG00000271275, ENSG00000271335, ENSG00000271370, ENSG00000271377, ENSG00000271380, ENSG00000271423, ENSG00000271474, ENSG00000271569, ENSG00000271587, ENSG00000271618, ENSG00000271644, ENSG00000271666, ENSG00000271857, ENSG00000271949, ENSG00000272053, ENSG00000272086, ENSG00000272135, ENSG00000272180,
ENSG00000272192, ENSG00000272438, ENSG00000272556, ENSG00000272639, ENSG00000272645, ENSG00000272815, ENSG00000272897, ENSG00000272921, ENSG00000272933, ENSG00000272994, ENSG00000273025, ENSG00000273084, ENSG00000273151, ENSG00000273171, ENSG00000273291, ENSG00000273571, ENSG00000273596, ENSG00000273654, ENSG00000273734, ENSG00000273812, ENSG00000274004, ENSG00000274167, ENSG00000274269, ENSG00000274381, ENSG00000274409,
ENSG00000274430, ENSG00000274446, ENSG00000274468, ENSG00000274481, ENSG00000274702, ENSG00000274813, ENSG00000274827, ENSG00000275198, ENSG00000275294, ENSG00000275307, ENSG00000275400, ENSG00000275666, ENSG00000275945, ENSG00000276496, ENSG00000276685, ENSG00000276784, ENSG00000276805, ENSG00000276828, ENSG00000276958, ENSG00000276960, ENSG00000276965, ENSG00000277041, ENSG00000277124, ENSG00000277357, ENSG00000277413,
ENSG00000277527, ENSG00000277576, ENSG00000277577, ENSG00000277602, ENSG00000277757, ENSG00000277764, ENSG00000277966, ENSG00000277971, ENSG00000278050, ENSG00000278106, ENSG00000278144, ENSG00000278193, ENSG00000278200, ENSG00000278582, ENSG00000278643, ENSG00000278734, ENSG00000278822, ENSG00000278893, ENSG00000278943, ENSG00000278952, ENSG00000278967, ENSG00000279009, ENSG00000279011, ENSG00000279024, ENSG00000279035,
ENSG00000279082, ENSG00000279095, ENSG00000279104, ENSG00000279172, ENSG00000279184, ENSG00000279218, ENSG00000279219, ENSG00000279253, ENSG00000279264, ENSG00000279267, ENSG00000279283, ENSG00000279296, ENSG00000279306, ENSG00000279310, ENSG00000279358, ENSG00000279360, ENSG00000279388, ENSG00000279391, ENSG00000279396, ENSG00000279430, ENSG00000279439, ENSG00000279441, ENSG00000279453, ENSG00000279460, ENSG00000279505,
ENSG00000279507, ENSG00000279524, ENSG00000279528, ENSG00000279543, ENSG00000279554, ENSG00000279570, ENSG00000279613, ENSG00000279619, ENSG00000279637, ENSG00000279638, ENSG00000279642, ENSG00000279681, ENSG00000279692, ENSG00000279708, ENSG00000279711, ENSG00000279742, ENSG00000279747, ENSG00000279752, ENSG00000279774, ENSG00000279777, ENSG00000279781, ENSG00000279799, ENSG00000279813, ENSG00000279833, ENSG00000279835,
ENSG00000279878, ENSG00000279886, ENSG00000279929, ENSG00000279952, ENSG00000279959, ENSG00000279981, ENSG00000280014, ENSG00000280043, ENSG00000280044, ENSG00000280064, ENSG00000280091, ENSG00000280104, ENSG00000280116, ENSG00000280143, ENSG00000280185, ENSG00000280196, ENSG00000280255, ENSG00000280262, ENSG00000280270, ENSG00000280274, ENSG00000280288, ENSG00000280300, ENSG00000280323, ENSG00000280331, ENSG00000280363,
ENSG00000280393, ENSG00000280407, ENSG00000280440, ENSG00000280603, ENSG00000280850, ENSG00000280916, ENSG00000281769, ENSG00000282097, ENSG00000282306, ENSG00000282501, ENSG00000282502, ENSG00000282697, ENSG00000282827, ENSG00000282864, ENSG00000283108, ENSG00000283151, ENSG00000283208, ENSG00000283270, ENSG00000283310, ENSG00000283316, ENSG00000283356, ENSG00000283366, ENSG00000283467, ENSG00000283518, ENSG00000283557,
ENSG00000283587, ENSG00000283590, ENSG00000283602, ENSG00000283635, ENTPD1-AS1, ENTPD5, ENTREP2, EOLA2, EOLA2-DT, EP300, EP400, EPB41L1, EPB41L3, EPB41L4B, EPCIP, EPHA2, EPHA6, EPHB1, EPHB2, EPN1, EPN3, EPOR, EPRS1, EPS8, EPS8L2,
EPSTI1, ERAP2, ERC2, ERCC1, ERCC2, ERCC5, ERCC6, ERF, ERG, ERH, ERI3, ERICH1, ERLIN2, ERMARD, ERN2, ERO1A, ERP27, ERRFI1, ESM1, ESPNL, ESR2, ESRRB, ESRRG, ESYT2, ETFRF1P1,
ETS1, ETV3, EVA1A, EVC, EVI5L, EVL, EVPL, EXD1, EXO1, EXOC2, EXOC3L4, EXOC4, EXOC7, EXOG, EXOSC6, EXT1, EXTL3-AS1, EYA1, EZH1, F13A1, FAAP20, FADS3, FAF1, FAHD2A, FAIM2,
FAM107B, FAM110A, FAM114A2, FAM120A, FAM120AOS, FAM120B, FAM124A, FAM124B, FAM131A, FAM133A, FAM138E, FAM13A, FAM13C, FAM149B1, FAM149B1P1, FAM151AP1, FAM153CP, FAM167A, FAM171A1, FAM174A, FAM174C, FAM180A, FAM184A, FAM222A-AS1, FAM227A,
FAM227B, FAM228B, FAM234A, FAM237A, FAM239C, FAM41C, FAM47E, FAM50B, FAM81A, FAM87A, FAM90A10P, FAM9A, FANCA, FANCD2, FANK1, FAP, FAR1, FAR2P1, FAR2P3, FARP1, FARS2, FASN, FASTKD4, FAT1, FAU,
FBH1, FBL, FBLIM1, FBLN1, FBLN2, FBLN7, FBN2, FBRSL1, FBXL12, FBXL15, FBXL17, FBXL18, FBXL19, FBXL2, FBXL6, FBXL9P, FBXO2, FBXO21, FBXO25, FBXO28, FBXO31, FBXO32, FBXO34, FBXO34-AS1, FBXO39,
FBXO4, FBXO45, FBXO47, FBXO6, FBXW2, FBXW7, FBXW8, FCHO1, FCRL1, FCRL3, FCRL4, FCRL4P1, FDXACB1, FDXR, FEM1A, FER1L4, FERMT2, FEZF1-AS1, FFAR3, FGD3, FGF12, FGF13-AS1, FGF14-AS2, FGF14-IT1, FGFBP2,
FGFR1, FGFR2, FGFR4, FH, FHAD1, FHIP1A, FHIP1A-DT, FHOD1, FHOD3, FIBCD1, FICD, FIGNL2, FILIP1L, FIRRM, FITM2, FKBP5, FKBP6, FKBP8, FKBP9, FLG-AS1, FLII, FLJ30679, FLJ40194, FLJ40288, FLNA,
FLNC, FLOT2, FLRT2, FLT1, FLT3, FLT4, FLVCR1, FLVCR1-DT, FLVCR2, FLYWCH1, FMN2, FMNL1, FMR1, FMR1-AS1, FN1, FN3K, FNDC1, FNDC1-AS1, FNDC1-IT1, FNTB, FO704657.1, FOLR2, FOLR3, FOS, FOSB,
FOXD3, FOXD3-AS1, FOXF2-DT, FOXG1, FOXJ3, FOXK2, FOXN3-AS2, FOXO1, FOXP1, FOXP4-AS1, FOXRED1, FP325332.1, FPGS, FRA10AC1, FRAT1, FREM1, FRG1, FRG1-DT, FRG2, FRG2LP, FRMD4B, FRRS1L, FRY, FRZB, FSCN2,
FSD1, FSIP2, FSTL4, FSTL5, FTCD, FTH1P10, FTH1P6, FTLP19, FTO, FTSJ3, FUCA1, FURIN, FUS, FXN, FXYD1, FXYD7, FYN, FYRD1, FZD1, FZD5, FZD6, G2E3, GABBR2, GABRA2, GABRA4,
GABRA5, GABRB2, GABRB3, GABRG1, GADD45G, GADD45GIP1, GADL1, GAK, GAL3ST2, GALK1, GALNS, GALNT11, GALNT12, GALNT7-DT, GALNTL6, GAMT, GANC, GAPDHP34, GAPDHS, GAREM1, GAREM2, GARIN5A, GARS1, GAS2, GAS6,
GAS7, GASK1A, GASK1B, GASK1B-AS1, GATA2, GATA3, GATA3-AS1, GATB, GATC, GATM, GBA3, GBP4, GBX1, GBX2, GCDH, GCLM, GCN1, GCNT2, GCOM1, GCSAML, GDAP1, GDAP1L1, GDF15, GDF2, GDF7,
GEMIN4, GEMIN6, GEMIN7, GET4, GFM2, GFRA3, GGA3, GGNBP2, GHITM, GHRHR, GIMAP1, GIMAP1-GIMAP5, GIMAP5, GIMAP7, GJA9, GJD4-AS1, GLB1L2, GLG1, GLI2, GLIPR2, GLIS3, GLOD4, GLRA1, GLS2, GLTP,
GLTPD2, GLYATL1, GMDS, GMDS-DT, GMIP, GML, GMPPA, GMPPB, GMPS, GMPSP1, GNA11, GNA15, GNA15-DT, GNAI2, GNAL, GNAS, GNAZ, GNB1, GNB1-DT, GNB2, GNB3, GNB4, GNE, GNG4, GNL1,
GNPTG, GOLGA3, GOLGA5, GOLGA6A, GOLGA7, GOLGA7B-DT, GOLPH3, GORASP1, GORASP2, GOSR1, GOSR2, GOT2, GPA33, GPALPP1, GPAM, GPAT3, GPAT4, GPC1, GPC1-AS1, GPC6-AS1, GPER1, GPHA2, GPI, GPKOW, GPR143,
GPR158, GPR161, GPR162, GPR17, GPR20, GPR27, GPR37, GPR6, GPR78, GPRACR, GPRC5B, GPRC5D-AS1, GPRIN2, GPS1, GPSM1, GRAMD1A, GRAMD1B, GRAMD2A, GRAMD2B, GRAMD4P7, GRAP2, GREB1L-AS1, GREM1, GRHL2, GRHL2-DT,
GRHL3, GRIA1, GRIA2, GRIA4, GRIFIN, GRIK1, GRIK4, GRIN2A, GRIP1, GRK4, GRM2, GRM4, GRM7-AS3, GRM8, GRN, GRTP1, GS1-24F4.2, GSDMA, GSDMB, GSDME, GSPT1, GSTA9P, GSTCD, GSTM2, GSTM3,
GSTO3P, GSTP1, GSTT4, GTF2B, GTF2H3, GTF2I, GTF2IP12, GTF2IRD1P1, GTF3C1, GTF3C6, GTPBP1, GTSF1L, GUF1, GUK1, GUSB, GUSBP11, GUSBP5, GVINP1, GXYLT1P5, GZF1, GZMA, GZMB, H2ACP1, H2AZP5, H4C12,
H4C16, HACD3, HAGHL, HAPLN1, HAPLN4, HAS1, HAS2-AS1, HAT1, HAUS5, HAUS5-DT, HBE1, HCG18, HCRT, HDAC10, HDAC4, HDAC4-AS1, HDGF, HEATR4, HECA, HECTD4, HEIH, HELZ2, HENMT1, HERC3, HERPUD1,
HES4, HEXD, HEY1, HEY2-AS1, HFE, HGS, HGSNAT, HHAT, HIC1, HID1, HINFP, HINT3, HIRA, HISLA, HIST2H2BB, HKDC1, HLA-DMB, HLA-DQB2, HLA-J, HLF, HM13, HMGB1, HMGB1P11, HMGB1P5, HMGB3P22,
HMGB4, HMGCS2, HMGN1P16, HMOX2, HNF1A, HNF4G, HNRNPA1, HNRNPA3P16, HNRNPAB, HNRNPDL, HNRNPK, HNRNPM, HOMER1, HOMEZ, HOPX, HOXA11, HOXA2, HOXB-AS3, HOXB7, HOXC10, HOXC12, HOXC9, HP, HP1BP3, HPAT5,
HPCAL1, HPS3, HPS4, HRK, HS1BP3, HSD11B1, HSD11B1L, HSD17B12, HSD17B2, HSD52, HSF1, HSF2BP, HSPA1A, HSPA1L, HSPA2-AS1, HSPA4L, HSPA5P1, HSPD1P10, HSPD1P7, HSPG2, HTD2, HTR3B, HTR4, HTR5A, HTT,
HVCN1, HYDIN, HYLS1, IARS2P1, IBA57-DT, ICE1, ICE2, ID2, ID2-AS1, IDE, IDH3B, IDH3G, IDI2-AS1, IDUA, IER5, IFFO1, IFI27, IFITM10, IFNG, IFNGR2, IFT140, IFT27, IFT52, IFT74, IGBP1C,
IGDCC3, IGDCC4, IGF1R, IGFBP2, IGFBP7-AS1, IGFL1P2, IGFL2, IGFL4, IGFN1, IGHMBP2, IGHV1-17, IGHV1-58, IGHV3-21, IGHV3-57, IGHV3-65, IGHVII-28-1, IGHVII-30-21, IGHVII-49-1, IGHVIII-13-1, IGKV1-12, IGKV1-17, IGKV1-37, IGKV1-8, IGKV2-19, IGKV2-30,
IGKV2-36, IGKV2-38, IGKV2-4, IGKV2D-40, IGKV3-20, IGKV3-7, IGKV3OR22-2, IGLC6, IGLL5, IGLV1-40, IGLV2-28, IGLV3-22, IGLV4-69, IGSF5, IGSF9B, IKBKB-DT, IKZF2, IKZF5, IL10RA, IL13, IL16, IL17D, IL17RB, IL17REL, IL18,
IL18R1, IL21R, IL3, IL31, IL36A, IL36G, IL40, IL5RA, IL7R, ILRUN, ILRUN-AS1, IMPACT, IMPDH1, ING5, INKA1, INPP5D, INPPL1, INSIG1, INSIG1-DT, INSM2, INSR, INSYN1, INTS12, INTS15, INTS5,
INTU, IPO11, IPO13, IPO5, IPO8P1, IPPK, IQANK1, IQCF4P, IQGAP2, IRAG1-AS1, IRAK1, IRAK1BP1, IRF2BPL, IRF8, IRGC, IRGM, IRX3, ISG15, ISG20L2, ISLR2, ISOC2, IST1, ISYNA1, ITGA2B, ITGA5,
ITGA7, ITGA9, ITGA9-AS1, ITGAE, ITGAL, ITGAM, ITGAV, ITGB1, ITGB1-DT, ITGB2, ITGB3BP, ITGB4, ITGB7, ITGBL1, ITIH2, ITIH4, ITIH5, ITLN2, ITPK1, ITPKA, ITPRID1, ITSN1, IYD, JADE2, JAKMIP1,
JAKMIP1-DT, JAML, JARID2, JARID2-AS1, JDP2, JKAMPP1, JMJD8, JOSD1, JOSD2, JPH1, JPX, JSRP1, KALRN, KANK4, KANSL1, KANSL1-AS1, KANSL2, KANSL3, KAT2B, KATNAL2, KATNB1, KCNAB1, KCNAB1-AS2, KCNAB2, KCNB1,
KCNC1, KCNC4, KCND3-IT1, KCNG3, KCNH1, KCNH3, KCNH5, KCNIP1, KCNIP4, KCNJ12, KCNJ15, KCNJ16, KCNK12, KCNK18, KCNMA1, KCNMA1-AS1, KCNMA1-AS2, KCNMB1, KCNN1, KCNN2, KCNN4, KCNQ1, KCNQ1DN, KCNQ2, KCNQ3,
KCNQ5, KCNS2, KCP, KCTD1, KCTD15, KCTD19, KCTD7, KDELR2, KDM2B, KDM4B, KDM4C, KDM5A, KDM6A, KEAP1, KHDRBS3, KHK, KHNYN, KIAA0232, KIAA0319, KIAA0513, KIAA0930, KIAA1143, KIAA1217, KIAA1614, KIAA1671,
KIAA2012, KIAA2012-AS1, KIF15, KIF17, KIF1B, KIF21B, KIF24, KIF2B, KIF5B, KIF7, KIF9, KIFC3, KIR2DS4, KIR3DX1, KLC4, KLF6, KLF7, KLHDC2, KLHDC4, KLHDC8A, KLHL14, KLHL18, KLHL27, KLHL29, KLHL3,
KLHL35, KLHL36, KLHL40, KLHL7, KLK11, KLK2, KLK3, KLK8, KMO, KMT5B, KNDC1, KNTC1, KPNA2P1, KPNB1, KPNB1-DT, KPTN, KRABD1, KRT18P55, KRT20, KRT38, KRT42P, KRT5, KRT6A, KRT7, KRT85,
KRT86, KRT89P, KRT8P11, KRT8P18, KRT8P36, KRTAP10-3, KRTAP10-4, KRTAP12-1, KRTAP12-3, KRTAP15-1, KRTAP17-1, KRTAP19-3, KRTAP19-4, KRTAP5-5, KRTAP5-AS1, KRTAP8-1, KRTCAP3, KRTDAP, KSR1, KYAT1, L3MBTL1, L3MBTL4, L3MBTL4-AS1, LACRT, LACTB2,
LACTB2-AS1, LAIR1, LAIR2, LAMA5, LAMA5-AS1, LAMB1, LAMC1, LAMP1, LAMTOR5, LAMTOR5-AS1, LANCL2, LAP3, LARGE1, LARGE2, LARP1, LARP7, LASP1, LAT, LATS2, LBH, LBP, LBX2, LCA5, LCAT, LCE1B,
LCE1C, LCE3B, LCE4A, LCEP1, LCEP2, LCLAT1, LCN2, LCP1, LCP2, LDB3, LDHA, LDHAL6B, LDHC, LDLR, LDLRAD4, LDLRAD4-AS3, LDOC1, LEKR1, LEMD2, LEMD3, LEPROTL1, LFNG, LGALS4, LGALS9, LHFPL3-AS1,
LHFPL4, LHFPL5, LHX2, LIAS, LILRB1, LIMD2, LIME1, LIMK2, LIMS1, LIMS2, LIN28B-AS1, LIN37, LIN7C, LIN9, LINC00163, LINC00200, LINC00237, LINC00301, LINC00304, LINC00330, LINC00334, LINC00385, LINC00442, LINC00469, LINC00472,
LINC00473, LINC00552, LINC00570, LINC00575, LINC00592, LINC00620, LINC00656, LINC00662, LINC00665, LINC00667, LINC00706, LINC00708, LINC00837, LINC00839, LINC00853, LINC00869, LINC00877, LINC00886, LINC00898, LINC00906, LINC00929, LINC00934, LINC00937, LINC00943, LINC00964,
LINC00967, LINC01020, LINC01029, LINC01104, LINC01109, LINC01121, LINC01163, LINC01177, LINC01198, LINC01224, LINC01227, LINC01229, LINC01235, LINC01249, LINC01250, LINC01252, LINC01285, LINC01300, LINC01304, LINC01347, LINC01381, LINC01409, LINC01411, LINC01427, LINC01433,
LINC01435, LINC01448, LINC01485, LINC01486, LINC01487, LINC01497, LINC01506, LINC01508, LINC01511, LINC01518, LINC01535, LINC01567, LINC01569, LINC01581, LINC01586, LINC01587, LINC01600, LINC01607, LINC01613, LINC01614, LINC01630, LINC01646, LINC01667, LINC01717, LINC01748,
LINC01782, LINC01816, LINC01833, LINC01844, LINC01859, LINC01872, LINC01885, LINC01886, LINC01891, LINC01892, LINC01964, LINC02024, LINC02028, LINC02054, LINC02074, LINC02075, LINC02106, LINC02112, LINC02133, LINC02181, LINC02189, LINC02213, LINC02236, LINC02248, LINC02304,
LINC02347, LINC02395, LINC02401, LINC02423, LINC02439, LINC02470, LINC02523, LINC02526, LINC02529, LINC02532, LINC02539, LINC02587, LINC02593, LINC02609, LINC02612, LINC02615, LINC02624, LINC02642, LINC02648, LINC02662, LINC02674, LINC02714, LINC02716, LINC02744, LINC02754,
LINC02762, LINC02763, LINC02766, LINC02809, LINC02828, LINC02831, LINC02901, LINC02955, LINC03007, LINC03008, LINC03011, LINC03025, LINC03041, LINC03048, LINC03062, LINC03123, LINC03133, LINC03152, LINGO1, LINGO1-AS3, LLGL2, LMBR1, LMBR1L, LMF1, LMF2,
LMNA, LMNTD2, LMTK1, LMTK2, LMTK3, LMX1A, LNC-LBCS, LNCOC1, LNX1, LOC100128059, LOC100128610, LOC100128833, LOC100129276, LOC100129527, LOC100130357, LOC100130548, LOC100130731, LOC100130861, LOC100131080, LOC100132172, LOC100133127, LOC100133137, LOC100271832, LOC100287290, LOC100288123,
LOC100288208, LOC100418723, LOC100418888, LOC100419512, LOC100419642, LOC100419654, LOC100419928, LOC100420336, LOC100420707, LOC100421122, LOC100422106, LOC100422564, LOC100422638, LOC100505942, LOC100507384, LOC100996437, LOC101926956, LOC101926964, LOC101927253, LOC101927687, LOC101927690, LOC101927845, LOC101928446, LOC101928881, LOC101928924,
LOC101929408, LOC101929488, LOC101929609, LOC102723413, LOC102723566, LOC102723670, LOC102723971, LOC102724710, LOC105369147, LOC105369167, LOC105369595, LOC105370024, LOC105370409, LOC105370586, LOC105370802, LOC105371789, LOC105371956, LOC105372295, LOC105372321, LOC105372480, LOC105372710, LOC105372971, LOC105373346, LOC105373953, LOC105373974,
LOC105374042, LOC105374308, LOC105374645, LOC105375341, LOC105375844, LOC105375888, LOC105376060, LOC105376412, LOC105376944, LOC105377134, LOC105378242, LOC107983981, LOC107984574, LOC107984784, LOC107986208, LOC112268173, LOC112268176, LOC112268276, LOC112268431, LOC122455340, LOC124900184, LOC124900193, LOC124900201, LOC124900220, LOC124900242,
LOC124900263, LOC124900270, LOC124900275, LOC124900277, LOC124900318, LOC124900330, LOC124900377, LOC124900395, LOC124900409, LOC124900410, LOC124900430, LOC124900446, LOC124900462, LOC124901220, LOC124901604, LOC124901858, LOC124902013, LOC124902079, LOC124902324, LOC124902995, LOC124903026, LOC124903031, LOC124903398, LOC124903523, LOC124903639,
LOC124904242, LOC124904535, LOC124904710, LOC124904732, LOC124904984, LOC124905166, LOC124905258, LOC124906346, LOC124906347, LOC127814295, LOC283299, LOC339685, LOC390846, LOC391092, LOC392196, LOC392266, LOC645266, LOC646548, LOC730098, LONP1, LOXHD1, LOXL4, LPA, LPAR1, LPO,
LRAT, LRATD1, LRFN2, LRIG1, LRMDA, LRP1, LRP12, LRP2BP, LRP8, LRPAP1, LRR1, LRRC14, LRRC25, LRRC34, LRRC37A11P, LRRC37A3, LRRC37A6P, LRRC37B, LRRC40, LRRC47, LRRC52, LRRC52-AS1, LRRC59, LRRC63, LRRC8B,
LRRC8C, LRRC8C-DT, LRRD1, LRRFIP2, LRRN2, LRTM1, LSAMP, LSM11, LSM14A, LSP1, LSR, LSS, LTBP1, LTBP3, LTBP4, LTBR, LTC4S, LTF, LUARIS, LUC7L, LY6E, LY86-AS1, LY9, LYN, LYNX1,
LYPD4, LYPD5, LYRM4, LYZL6, LZTS1, LZTS3, MACO1, MACROD2, MACROH2A1, MAD1L1, MAD2L2, MADCAM1, MADD, MAF, MAF1, MAFK, MAGEB6B, MAGI1, MAGI2, MAGOH, MAGOH-DT, MAGOHB, MAL2, MALAT1, MALL,
MAML3, MAMLD1, MAN1A1, MAN1A2, MAN1B1, MAN2A2, MAN2C1, MANBA, MANEAL, MAP1LC3A, MAP1LC3B, MAP1S, MAP2, MAP2K1, MAP3K10, MAP3K13, MAP3K2, MAP3K20-AS1, MAP3K4, MAP3K6, MAP4K1, MAP4K1-AS1, MAP4K5, MAP7D2, MAP7D3,
MAPK10, MAPK3, MAPK8, MAPK8IP2, MAPK8IP3, MAPK9, MAPKAP1, MAPKAPK2, MAPKAPK3, MAPKAPK5, MAPKAPK5-AS1, MAPRE2, MARCHF3, MARCHF4, MARCHF8, MARCO, MARCOL, MARK1, MARK2, MARK2P19, MARK4, MASP1, MAST1, MAST4, MASTL
